microRNA set: clustering of voltage-gated sodium channels (GO:0045162)
Species: Mus musculus
Database: miEAA, GO Annotations indirect mature

microRNAs (29):
- mmu-miR-181a-5p
- mmu-miR-709
- mmu-miR-432
- mmu-miR-15a-5p
- mmu-miR-297a-5p
- mmu-miR-5106
- mmu-miR-340-5p
- mmu-miR-10b-5p
- mmu-miR-298-5p
- mmu-miR-223-3p
- mmu-miR-9-5p
- mmu-miR-425-5p
- mmu-miR-665-3p
- mmu-miR-5101
- mmu-miR-1954
- mmu-miR-491-5p
- mmu-miR-136-5p
- mmu-miR-1199-5p
- mmu-miR-706
- mmu-miR-470-5p
- mmu-miR-1195
- mmu-miR-335-3p
- mmu-miR-24-3p
- mmu-miR-10a-5p
- mmu-miR-362-5p
- mmu-miR-1194
- mmu-miR-758-3p
- mmu-miR-339-5p
- mmu-miR-3089-5p
